Decreased Systemic Arterial Blood Pressure MP:0002843
Mus musculus, Enrichr library MGI Mammalian Phenotype Level 4 2024

Set type: genes associated with a phenotype
Resource: http://www.informatics.jax.org/

Genes (36):
Adh5, Adipoq, Adora3, Adra1b, Adra1d, Agt, Agtr1a, Arhgef12, Arsb, Atp2a2, Bsnd, Ckm, Clec1b, Cybb, CYP4A11, Egln3, Irag1, Kcnj1, Klf3, Lepr, Nox1, Npr1, Pde1a, Pparg, Ptger1,
Ptpn11, Rcn2, REN, Zfp36, Spp1, Slc12a2, Slc12a3, Timp3, Tnfrsf1b, Wnk1, Wnk3
